cfa-miR-8900
Canis lupus familiaris, miRDB v6.0

Method: targets predicted by MirTarget, scored from 50 to 100; a score above 80 is most likely real

Predicted targets, score 80 to 90 (27):
AFTPH AUTS2 C1QL3 COL10A1 CREBBP DOCK2 EXOSC3 FRRS1 FTSJ3 GAB1 GGTA1 KHDRBS1 NEFL NUCLEOLIN NUP58 PDCD6IP PDCL PHF6 PRR3 PUM2 RBBP7 RDH10 RPGRIP1 TENT4B TP53INP2
ZKSCAN2 ZNF334

Predicted targets, score 90 to 100 (7):
FSHR, MRPL51, PSAT1, RRP9, SMNDC1, TMTC3, TOX

Transcript models since retired from RefSeq, score 80 or more (61):
XM_005638006, XM_005625034, XM_014107773, XM_014107772, XM_005641262, XM_005625027, XM_014109369, XM_005641264, XM_005615256, XM_847578, XM_014110282, XM_005632004, XM_014117520, XM_005616893, XM_005615251, XM_014118855, XM_005625028, XM_534554, XM_014109282, XM_014116859, XM_014117575, XM_014116885, XM_845525, XM_014111570, XM_005625025,
XM_014114808, XM_005631768, XM_014116884, XM_005638007, XM_014118593, XM_014111571, XM_005630168, XM_005640796, XM_005641261, XM_005615254, XM_856844, XM_014107587, XM_014116863, XM_014116861, XM_005642175, XM_014117519, XM_539154, XM_014121411, XM_014118125, XM_014112295, XM_014116860, XM_014121406, XM_014116862, XM_005625032, XM_005615249,
XM_005615252, XM_014111572, XM_005615250, XM_005625026, XM_005641148, XM_014114449, XM_005625030, XM_014114531, XM_014118606, XM_005625029, XM_014118865
